Organism: Homo sapiens
Source: GenCC gene-disease validity submissions

Genes (1):
- F8 (coagulation factor VIII): supportive (x-linked, Orphanet) PMID:20301578

Disease: mild hemophilia A
Identifier: MONDO:0015721
